interferon-gamma-mediated signaling pathway
Mus musculus, miEAA, miRPathDB GO Biological process mature

microRNAs (12):
- mmu-miR-449b
- mmu-miR-449c-5p
- mmu-miR-532-5p
- mmu-miR-511-5p
- mmu-miR-582-5p
- mmu-miR-449a-5p
- mmu-miR-23b-3p
- mmu-miR-34a-5p
- mmu-miR-135b-5p
- mmu-miR-135a-5p
- mmu-miR-34c-5p
- mmu-miR-23a-3p
